Organism: Saccharomyces cerevisiae S288C
Source: Gene Ontology annotations
Aspect: molecular function
Evidence codes: IBA biological aspect of ancestor; IDA direct assay; IEA electronic annotation

Genes annotated directly (1):
- YSA1: enables, IDA PMID:10542272; IEA; IBA

GO term: ADP-ribose diphosphatase activity
Catalysis of the reaction: ADP-ribose + H2O = AMP + D-ribose 5-phosphate.
Identifier: GO:0047631
Synonyms: adenosine diphosphoribose pyrophosphatase activity; ADPR-PPase activity
Parent terms: is a pyrophosphatase activity
